Organism: Homo sapiens
Source: Harmonizome dataset HMDB Metabolites of Enzymes
Set type: metabolite
Association: protein-metabolite associations by manual literature curation
Measurement: association by literature curation

Genes (34):
PLB1 MOGAT1 APOC3 APOB CEL PNLIP PNPLA4 SLC27A1 CPT2 CD36 DGAT2 LIPA LIPC PNLIPRP2 CES1 LIPF CETP MGLL APOE LPL P4HB MOGAT2 CPT1A APOA1 APOA4
APOA5 LIPG MOGAT3 DGAT1 PNLIPRP1 MTTP CPT1B LIPE PNPLA3

Gene set: TG(16:1(9Z)/18:0/20:2n6)
Link: http://www.hmdb.ca/metabolites/HMDB48488
